Organism: Homo sapiens
Source: Harmonizome dataset PFOCR Pathway Figure Associations 2024
Set type: pathway
Association: protein-pathway associations extracted from figures in published literature
Measurement: association by literature curation

Genes (10):
HOXC8, PITX2, JUN, NODAL, SMAD2, FOS, GSC, FOXH1, VDR, TLX2

Gene set: PMC2151969__F5
Genes up-regulated and down-regulated by FGF-2 in TGFB signaling pathway (Pathway Figure Optical Character Recognition, )
Study: PMC2151969
Link: https://pfocr.wikipathways.org/figures/PMC2151969__F5.html
